post-ductal part of thoracic aorta
Mus musculus, Alliance of Genome Resources curated wild-type expression

Identifier: EMAPA:17857
Parent terms: part of left dorsal aorta
Aspect: anatomical structure

Genes expressed here (1):
- Glmn (glomulin, FKBP associated protein): (TS22, RNA in situ) PMID:15053987
